meiosis II metaphase/anaphase transition delay
Schizosaccharomyces pombe, PomBase single-locus phenotype annotations

A cell cycle phenotype in which the onset of anaphase of the second meiotic nuclear division begins later than normal.

Identifier: FYPO:0005510
Synonyms: delayed cell cycle passage through meiosis II metaphase/anaphase transition; delayed metaphase/anaphase transition of meiosis II; delayed onset of meiotic anaphase II; meiotic cell cycle delay at second metaphase/anaphase transition; metaphase/anaphase transition delay during meiosis II; metaphase/anaphase transition delay during second meiotic nuclear division
Parent terms: is a abnormal meiotic cell cycle phase transition

Genes whose perturbation gives this phenotype (1):
- nup132 (nucleoporin, WD repeat Nup132): nup132delta (deletion, microscopy) PMID:26483559
